Relations of Saccharomyces cerevisiae CDC7 in curated interaction databases, through Pathway Commons

CDC7 interacts with ARF1 (IntAct) [PMID 19013276]; CCR4 (BioGRID) [PMID 29158339]; CDC21 (BioGRID) [PMID 9407029, 10508166, 17018296, 19270162, 21070963, 23549044 and 2 more]; CDC37 (IntAct/BioGRID) [PMID 12111552]; DBF4 (IntAct/BioGRID) [PMID 8066465, 8474449, 8657159, 8943332, 9790600, 10049915 and 16 more]; DSN1 (BioGRID) [PMID 21107429]; MCM10 (BioGRID) [PMID 27751725, 28510759]; MCM2 (BioGRID) [PMID 9407029, 10373538, 10508166, 10964916, 19270162, 19692334 and 8 more]; MCM3 (BioGRID) [PMID 9407029, 10508166, 23549044]; MCM5 (BioGRID) [PMID 10508166, 23549044]; MCM6 (BioGRID) [PMID 9407029, 10508166, 19270162, 21070963, 24234446]; MCM7 (BioGRID) [PMID 10508166, 23549044]; NOC4 (BioGRID) [PMID 22431976]; ORC2 (BioGRID) [PMID 8657159]; ORC3 (BioGRID) [PMID 16547092]; PNO1 (IntAct) [PMID 16554755]; RAD53 (BioGRID) [PMID 18372119, 20733106, 23564203]; REC8 (BioGRID) [PMID 20230747]; RIF1 (BioGRID) [PMID 24532715]; RPN1 (IntAct) [PMID 19013276]; RPN2 (IntAct) [PMID 19013276]; SSA1 (IntAct) [PMID 19536198]; TCP1 (IntAct) [PMID 16554755]; TIF1 (IntAct) [PMID 19013276]; TPS2 (IntAct/BioGRID) [PMID 11805837].
CDC7 interacts with TSR3 (IntAct/BioGRID) [PMID 10688190]; VAC14 (IntAct/BioGRID) [PMID 11805837].
CDC7 is in a complex with DBF4 (IntAct) [PMID 14681455, 28025497].